# autosomal dominant nonsyndromic deafness 66

Organism: Xenopus tropicalis
Source: Alliance of Genome Resources disease annotations
Evidence codes: IEA electronic annotation

An autosomal dominant nonsyndromic deafness that has material basis in mutation in the CD164 gene on chromosome 6q21.

Associated genes (1):
- cd164l2 (CD164 molecule like 2): implicated via orthology, IEA based on CD164 (Hsa)

Identifier: DOID:0110587
Synonyms: autosomal dominant deafness 66; autosomal dominant nonsyndromic hearing loss 66; CD164-RELATED CONDITION; DFNA66
Parent terms: is a autosomal dominant nonsyndromic deafness
